Organism: Homo sapiens
Source: TFLink, small- and large-scale evidence

Targets (235):
TNRC18 RPS26 WDPCP MMAB SDF2L1 OGDH STK40 ATXN2L PEAK1 NUP37 EHF CLTC AATF HAUS2 BAG6 LIN7C TOB2 PARPBP CREB1 OGT SOX14 LRPPRC TKFC EPS8 CALM2
AGR2 ATAD2 RPN2 RFFL SESN1 EEF1E1 RBM47 CALM3 ENDOV DNAH6 PPP6R1 PSMG4 B9D1 COASY STYX LCLAT1 TYRP1 BRIX1 CALM1 ZWINT GPATCH8 UBP1 HNRNPD SAXO2 POLH
ANKRD13C-DT PTEN STPG2 ZNF219 GFI1B TSPAN31 DDX50 DNAJB4 RAVER1 NEMF RPL21 CFAP418 H3C1 RELCH PHC3 RPL4 CTNNB1 RBAK MSL2 INTS13 KCTD9 PDE4D TSSC4 ZNF335 OSBPL10
PPP1R13L CCNI GPALPP1 IST1 POLR1G GABPB2 DPH5 FBXO34 NEMP1 DHX40 MGAT1 DENND2B AJUBA DDX5 MEF2A FAM32A TCF12 ANKRD13C CDC27 ZFP1 PSMA3 ARHGEF12 LRRC57 PKM RPS8
RNASEK CFAP20 RNF43 MCUB ACTMAP EEF1E1-BLOC1S5 PCM1 ZCCHC9 UBAP1 SLC19A2 RNASEK-C17orf49 ZNF280D GSK3B LLGL2 HSP90AB1 ABCF2 TRAF4 RAD1 CDK13 MVK ANAPC7 FAM53C KDM5D CEP57L1 CLTCL1
PMP22 HEXIM2 EIF2B5 PHF14 C14orf119 RCOR1 ALG1 ZNF821 FOXJ3 SATB2 NRDC SMIM13 MPV17L2 CASP4 UBB ZNF678 MRPS28 LEMD1 PIK3C2B HMG20A RBM22 KDM3A LSG1 ZKSCAN2 NAB2
B4GALT7 ZNF518A SYAP1 MCM7 TUBB2B CEP95 CDC42SE1 ACP6 SPDL1 TMEM134 LYRM7 RABIF PIGN ZNF860 MTF2 NDUFAF1 SYBU NUP58 MDH1 FUS UBASH3B ZWILCH VSNL1 POGZ UBC
TSC22D2 DDB1 MTHFD2 GCA MCCC2 ITPR1 CYP51A1 AIG1 RPS27L MKKS COX6C EIF4A2 CDKL3 SNRPA SMIM14 CNTD1 RBL1 EFL1 RBAK-RBAKDN DLST SPICE1 PGGT1B SLX4IP PAFAH2 CDC25C
ZNF446 TRIM33 HMGA1 SRP54 ZC3H6 RFC1 NAPA EML2 VAV3 PNISR MROH8 AKIP1 FOXN2 HSPA8 MAPK7 AP1G1 UNC93B1 TSC1 SH3BGRL3 UBE2B SNX24 GIN1 ARHGEF28 C19orf48P ATXN7L3B
KIF22 TNPO1 U2AF2 H2BC9 LRP6 CDCA2 SP110 PSMB7 FUT8 CFAP70

Transcription factor: ZNF236 (zinc finger protein 236)
